mmu-miR-673-5p
Mus musculus, RegNetwork

Targets (524):
Nlk, Prr14l, Sdc2, Hoxa10, Onecut2, Kmt2c, Slc33a2, Chn2, Ryr2, L2hgdh, Amer1, Sema5b, St6galnac3, Klhl29, Dcp1a, Tead3, Sema4f, Dpyd, Ppp1cc, Ctdnep1, Luc7l, Zfp644, Cd44, Zfp276, Tada2a,
Cipc, Rasgrp2, Tmem161a, E2f7, Lox, Setd5, Tcf7l2, Arid1b, Mast4, Unc13c, Fkbp5, Kndc1, Kctd8, Dtx4, Rap2b, Sult4a1, Snrk, Kyat3, Sp1, Fjx1, Tnrc6b, Trim66, Hsd3b5, Acp7, Jagn1,
Gramd1c, Snx30, Hs2st1, Afg3l2, Krt33b, Ntng1, Rasgef1c, Amotl2, Wfdc13, Tecta, Cdk8, Rpp14, Rab15, Kctd1, Gse1, Spata2, Dnajc5b, Stx5a, Itsn1, Adamts6, Tmem178b, Klhdc3, Necap1, Rpgrip1l, Preb,
Entpd6, Cald1, Tnfrsf4, Mex3c, Mindy1, Map4k2, E2f3, Map3k12, Lhfpl4, Tex14, Rem1, Il17rd, St8sia1, Nrk, Flot2, B3gat3, Phb1, Snn, Rhbdd2, Celf6, Hoxd1, Gpd2, Sohlh1, Tead1, Dip2a,
6030498E09Rik, Scaf1, Mms19, Adamtsl3, Celsr1, Ppp4r2, Nsd2, Atp5mc3, Ranbp17, Ankrd13c, Plk3, Uspl1, Rspo1, Ttll6, Ncoa6, Anp32b, Pcdh10, Zc3h18, Rgs8, Arhgef25, Pknox2, Dguok, Nfasc, Lin7a, Sbno1,
Retreg3, Ammecr1l, Syt9, Slc24a2, Acvr2a, Uqcc1, C1galt1, Fbxo42, Rpn2, Ncs1, Dusp2, Tle1, Runx1, Fzd3, Eri3, Ngfr, Calm3, Rc3h2, Vgf, Slc30a3, Dlec1, Jun, Klra5, Traf3, Zfp512b,
Gan, Brd2, Nrxn3, Chka, Rab5b, Fzd4, Sv2a, Sema4c, Kat2b, Hunk, Suv39h1, Trub1, Foxd2, Rbak, Armcx6, Umod, Hsd11b1, Zfp36, Tbkbp1, Slc33a1, Usp19, D5Ertd579e, Dmrt3, Pkia, Pdzk1ip1,
Spmap2l, Hnf4g, Ptms, Wipf2, Kif21b, Ctr9, Esrrg, Gprin1, Cspg5, Rassf1, Rnf111, Adgrl3, Slc68a1, Ppp2r5e, Rbbp6, Rep15, Orc5, Ahsa2, Hip1, Nlrx1, Emilin2, Arl4c, Adrb2, Stc1, Nsmce2,
Adamts14, Plcg1, Scara3, Dnajc5, Cnnm1, AK129341, Txn2, Rnmt, Prl2a1, Mfsd6, Rfx1, Dgcr2, Srgap3, Syn2, Stmn2, Poglut1, Mindy2, Ramp3, Camta1, Tia1, Tcf4, Hycc1, Kcnc1, Med14, Cmtr1,
Dhdds, Trim71, Camk2a, Usp25, Hmgcr, Slc9a6, Jcad, Epc1, Yipf3, Map4k4, Nfe2l1, Tbl1xr1, Nav1, Hsd3b4, Rnf38, Marchf6, Myo9a, Tnks, Ppcs, Dot1l, Lsamp, Sfswap, Ipo4, Ccne1, Cd83,
Polr3d, Mnat1, Tmprss12, Csf1, Fbxo34, Dgke, Ttyh3, Septin11, Uba7, Mlxip, Mef2c, Plcl2, Asic1, Slc6a17, Slitrk6, Mob1b, Nrarp, Syt5, Ppif, Nup58, Plppr4, Atp2b1, Fam98a, Erich4, Slc22a17,
Setd2, Dctn3, Nrp2, Mgarp, Ubr1, Hbegf, Arhgap11a, Phax, Oaz2, Galnt1, Cep170, Hivep3, Stxbp1, Col4a6, Nsd1, Pkdcc, C80913, Mmp16, Ikzf2, Ldb1, Hmx3, Odf2, Camk2g, Liph, Chpf,
Tmco5b, Prtg, Rapgefl1, Zbtb34, Ptprt, Zfp516, Chkb, Edem3, Cysrt1, Itsn2, Cyp1b1, Lcorl, Gstcd, Kras, Apc, Srpk1, Cpeb3, Pianp, Asph, Timm10b, Otub1, Sema3b, Mlf2, Senp1, Rab14,
Fbxl16, Fbxl20, Lsm10, Marcks, Myo5a, Adgrd1, Rap1gap, Pax3, Obsl1, Tmigd1, Rab3gap1, Lif, Gga1, Lonrf1, Morc2a, Itga7, Sema6d, Penk, Mmd, Lmx1a, Dnajc6, Zbtb39, Gtf2a1l, Smad5, Nap1l5,
Zzz3, Myt1, Gata3, Vps11, Tet3, Dio1, Clint1, Grin2b, Csnk1g1, Magee1, Fut9, Nudt7, Acot11, Cd244a, Zmym4, Dpf1, Ank1, Atxn7l3, Terf2, Slc35e4, Braf, Ube4a, Mapkbp1, Mier3, Map7d1,
Blmh, Dyrk1a, Tubgcp6, Tsn, Ankrd17, Gnb4, Zbtb18, Tgm2, Rcl1, Stat4, Ptbp2, Rnf152, Slc23a2, Hmgb3, Csnk1d, Usp24, Rgs9bp, Nras, Kmt5b, Rfx3, Frmpd4, Satb2, Catsper4, Hsph1, Mga,
Kpnb1, Zfp217, Rab3ip, Pappa2, Nr5a2, Zeb2, Nhlh2, Ihh, Zfta, Ccnyl1, Tmem198, Xpot, Fam131b, Nkrf, Csmd2, Hkdc1, Kctd5, Rilpl1, Tsc22d2, Dera, Wwtr1, Pea15a, Usp9x, Lpin1, Ntrk2,
Afap1, Cnr1, Dedd, Dcun1d4, Atp6v0b, Ctnnd2, Stx8, Slc31a2, Kdm4a, Ints6, Plagl2, Ddb1, Dnmt1, Nsd3, Oas1h, Arsb, Ewsr1, Hdac9, Arih2, Fbxo33, Tax1bp1, Zfp821, Tln2, Cav2, Arpc4,
Phf13, Fzd9, Ddx3y, Tpp1, Tardbp, Cnot1, Spns3, Kbtbd8, Sfmbt2, Kdm6b, C77370, Ca10, Cds2, Zdhhc8, Vwf, Rbfox1, Prpf19, Prr3, Plcl1, St3gal3, Golt1b, Rgp1, Sp6, Ppa1, Prx,
Daam1, Larp4, Fndc3a, Nol3, Sntg2, Abca1, Gxylt1, Tnrc6a, Bcor, Patz1, Zfp652, Nlrp4c, Polr3g, Fbxo46, Ttc39b, Crybg2, Pex19, Dnmt3a, Wnt1, Brpf3, Rmnd5a, Btg1, Kdm2a, Ptprj, Zbtb10,
Prmt2, Chst2, Stk38, Srrm2, Serinc3, Slc35f1, Dnah6, Pex26, Agpat3, Clstn2, Mtmr4, Dcaf12, Slc25a25, Phc3, Cbx5, Lzts3, Atrx, Btg2, Srp68, Cep41, Tpd52, Ube2j1, Plekhj1, Lman2l
